Organism: Homo sapiens
Source: miEAA, NPInter mature

microRNAs (12):
- hsa-miR-4295
- hsa-miR-301a-3p
- hsa-miR-520f-3p
- hsa-miR-328-3p
- hsa-miR-130a-3p
- hsa-miR-130b-3p
- hsa-miR-152-3p
- hsa-miR-301b-3p
- hsa-miR-454-3p
- hsa-miR-3666
- hsa-miR-1197
- hsa-miR-19b-1-5p

microRNA set: SDHCP4
